Organism: Mus musculus (genes given as human orthologs)
Source: Harmonizome dataset Allen Brain Atlas Adult Mouse Brain Tissue Gene Expression Profiles
Set type: tissue
Association: gene-tissue associations by differential expression of gene across tissues
Measurement: gene expression by in situ hybridization

High expression (207):
INA, NDUFB9, CDH23, SIPA1L2, IRX2, SPP1, COX14, ATP1B1, FGFR1, COX4I1, TOR1AIP2, ITGB5, ELMO1, CLCA2, THY1, CCDC124, NAPB, CARMIL2, IRX1, GLS, GLCCI1, PCMTD1, ACRBP, RTN2, GFOD1,
SEMA3E, HSD17B7, LDLRAP1, CLIC6, CRTAC1, SRGAP3, MGAT5, RGS6, PAFAH1B1, RAB30, MRPL45, TSFM, ST6GALNAC4, OSBPL5, DEPTOR, VPS37A, MUS81, FABP3, SLC25A3, ABHD6, SDCBP, MAP1B, APBA1, EFR3B, SYTL4,
EFR3A, COQ7, LRP11, TRAPPC2, NEU2, TMCC2, KIF5A, SCG3, VPS52, CABP7, PDGFRL, KRT16, CDK14, ST3GAL1, ZNF384, ADAMTS2, RNF208, ARMH4, CISH, SUCLG1, USP48, MNS1, FAM163A, TAS2R7, SDHA,
C10orf88, FSTL1, RABEPK, ERMP1, HECW1, KLHDC3, ARHGEF10L, ANXA4, TAGLN3, GLP1R, ZNF106, TSLIG3C, ST3GAL3, MAPK8IP2, LAMA1, BCAS3, CYCS, INTS1, SLC27A4, GPRC5B, COTL1, CHRM2, ATP6V1B2, FEZ2, TSSK4,
PAK1, ABCF2, SPMIP9, ATP6V1A, B3GAT3, PGGHG, PNPO, PLGRKT, ABHD12, GMPS, IQCJ, RNF152, GGACT, PLEKHF2, NAP1L2, TMED4, MRAP2, DIP2C, ATP5IF1, SNAP91, CACNG1, TTC9, ILRUN, COPE, NEFL,
PDHB, NCAPH2, CSDC2, HAPLN4, BPIFB1, LYNX1, STK39, STK11IP, TMEM50B, WDTC1, TAS1R1, SPTLC3, AGAP3, TNN, SOWAHB, EMC9, CDK2AP1, CCNH, ZSCAN22, LRSAM1, PFKFB2, AP3S2, HIF3A, PPP4R1, CRHR1,
KLHL42, CAPN1, BEND5, SYNJ1, RARS1, GPR137, PGM3, TOM1L2, NARS1, FNDC10, MAB21L3, CREBZF, GHRHR, SLC36A4, OSBPL6, PAQR8, VSNL1, CA13, HMCES, CDH7, PLD1, RORC, NR1H4, CHAF1A, PAICS,
TLE5, ROPN1L, HMGA1, AKAP10, BRMS1L, NDUFS1, ZHX1, MAPK9, SERINC3, NAPG, EMD, MAP1A, USP39, EEF1D, ATP5PF, IL1RAPL2, VGF, ALLC, PIK3R4, EIF2B4, PANX2, INSL6, LPCAT1, ATP6V0A1, SYNJ2,
PKNOX1, TRNP1, PPP2R5B, MAPK13, CDAN1, ACO2, ATP5PB

Low expression (237):
BMP2K, SRA1, STAG3, TAS2R31, GAL3ST2, CRY1, CCDC175, RGR, CCND2, OPN1SW, STK17B, GDA, RMDN3, GFER, PCDHGA4, TMOD4, PCDHGB1, PCGF5, ANG, PLPP5, BAG4, JADE3, INS, NRTN, ADAM21,
CCDC73, CPB1, PTCHD3, PHETA2, ALAS2, ZPBP, DNAH10, ASIC2, TRIM45, GNAI1, PPP2CB, AJAP1, RTN4RL2, IL9R, IKZF4, SIRPA, PAWR, DEFB116, DENND6A, VRK1, DLC1, GLMN, RCAN1, BHLHE23, CNBP,
SLC37A1, GNA14, ZNF606, UGT2B7, CALB1, RCCD1, S100A13, PCDHGA9, PLAC8L1, ADAM12, CYP3A7, ZDHHC2, GZMA, ZNF580, SLC35F4, PEX11G, MMP21, PFKFB1, MROH9, MAN1A1, MYCL, ABHD15, FXN, PCK2, MRAS,
PCDHGB4, SEPTIN12, CAMK1, NR4A3, IL18RAP, RBM39, GNB4, FAM228B, CFAP96, E2F5, NR2F2, HBEGF, MOS, MYBPC3, PGM5, TEX56P, EEF2KMT, ADRA2B, SLC22A1, UBE2E1, TMPRSS11E, IZUMO1R, PTPRT, TMEM263, FSTL4,
SERP2, RBPMS, SRSF7, TAC1, RASL11A, ZDHHC17, DRP2, SLC12A1, GKN1, KREMEN2, MAP3K10, HK2, ZNF778, GKN2, CA11, TRIM40, CTNNB1, PTER, RAB3C, AKR1C4, GRIA2, LIAT1, SPHKAP, CNTN5, GPRASP1,
PCDH8, CTNND2, CACNA1G, GAS7, LHX2, IL7R, DHTKD1, DNAI1, ZNF394, TNFRSF18, ACAP3, CHMP6, AP1S2, GPR161, EQTN, PCDHGA5, MPP2, OAS3, SLC22A14, DOT1L, ZNF729, MRO, GRIA1, IL36B, SLITRK1,
APOA1, SKA1, ELFN1, INPP5D, FCGR1A, STKLD1, LTBR, ASTN2, PRR15L, PIBF1, PDILT, MYSM1, MTR, CDC40, FRAT2, CDK5R1, CTRC, TTPAL, DTL, CELF3, ARL13A, POLE, COL4A1, SAXO2, ADGRL3,
DDOST, ERO1B, PCDHB5, LIMD2, TMEM91, LRATD1, HERC6, PKDREJ, DBX2, NWD1, FKBP5, PRRG3, LEPR, LOXL4, SENP1, TNFAIP8, SUSD4, RAB3D, GPATCH2, THOC1, H2AC4, ESYT3, ZC3H14, DSCAML1, DLG2,
DTX3, DCSTAMP, PTBP3, FOXC1, MINDY4, MNMIP1, APBB1IP, PCDHGA12, PNMA3, DPEP2, CNKSR1, SCUBE2, GPR176, SYCP1, ZP2, MARCHF9, SPIB, SHANK2, CDH12, ZBTB44, ITGAE, SLC39A8, CUX2, CLSTN2, IL21R,
SF3B1, PCDHGA10, LAMC1, GPR33, KCNA4, H2BC17, TUB, SH2D6, UGT1A1, NECAB1, GPBP1, CACNA1S

Gene set: r3 basal plate
